# HUH6 LIVER

Organism: Homo sapiens
Source: Enrichr library Cancer Cell Line Encyclopedia
Set type: genes highly expressed in a cancer cell line relative to other lines
Resource: https://portals.broadinstitute.org/ccle/home

Genes (281):
A1CF ABRAXAS1 ADAMTS18 ADAMTS19 ADGRD1 AFP AGT AHSG ALG1 ALPI ALPL AMHR2 AMN AMT APLF APOA1 APOA2 APOA4 APOA5 APOB APOC3 APOE APOH APOM AQP7
ARSL ASGR1 ASGR2 AZIN2 BHMT BMP8A C12orf56 C1orf105 C20orf204 C4BPA C4BPB CA4 CAPN14 CAPN9 CD7 CDH17 CDX2 CHDH CHI3L1 CHST13 CHST9 CKMT2 CLCN5 CLDN19 CLDN6
CNBD2 CNTN4 CNTNAP2 COL21A1 COL26A1 COL2A1 CPB2 CPN1 CPN2 CRIP3 CST1 CST2 CST4 CST5 CTRC CTSE CYP19A1 DDX4 DIO1 DMRT1 DNMT3L DRAXIN DUSP9 EDA EDARADD
ESPN F2 FABP3 FAM151A FAM222A FAM3B FBLN2 FGA FGB FGG FMO1 FMOD FOXA2 FOXH1 FRZB FTCD FYB2 FZD4 GCM1 GHRLOS GIP GLYCTK GPAM GPC3 GPC5
GPR83 GSTA1 HAMP HEPH HFM1 HGD HJV HLF HNF1A HNF4A HORMAD2 HPD HPN HSD3B1 HYAL1 IGDCC3 IGF1 IGFL2 IGSF1 IHH IKZF4 ISM1 ISM2 ITGA9 ITIH2
ITLN1 KCNJ8 KCNK10 KLB L1TD1 LAMA1 LCN15 LGALS2 LIN28A LINC00261 LINC01549 LOC100132735 LOC100505565 LOC100505933 LOC100506003 LOC100506013 LOC100506358 LOC100506368 LOC100506380 LOC100506405 LOC100506622 LOC100506655 LOC100507039 LOC100652994 LOC158696
LOC284751 LOC388630 LOC731779 LRP2 LTF LY6G6D MAGEB1 MBNL3 MOGAT1 MRPS18C MRS2 MST1 MSX2 MT1G MTTP MYH7B MYL3 MYL7 NAALAD2 NAT8 NAT8B NENF NKD1 NLRP7 NMRK2
NOTUM NOX5 NTF3 ODAM ORM1 ORM2 PABIR3 PAGE4 PAH PCYT1B PECAM1 PEG3 PEG3-AS1 PGAM2 PGC PHYHD1 PIK3C2A PIPOX PLA1A PLA2G12B PLA2G1B PLA2G2A PLP1 PMEL PNPLA1
PPEF1 PRAP1 PROC PRSS35 PRTG PTPRD RAD54B RASL11B RBP2 RBP5 REDIC1 RGN RHBG RPL27A RTL9 SALL4 SEMA3G SEMA4G SERPINA1 SERPINA10 SERPINA4 SERPINA5 SERPINC1 SERPINF2 SHH
SLC10A1 SLC19A3 SLC22A7 SLC26A9 SLC2A2 SLC2A3 SLC2A8 SLC38A3 SLC39A2 SLC39A5 SLC51B SLC5A9 SLC6A4 SLC7A7 SLCO2A1 SLCO2B1 SMPX SMTNL2 SOAT2 SOX17 SP5 SP8 SPATA7 SPINK1 SPMIP5
SPRING1 SPSB4 SRARP SUGT1P1 SULT2A1 SUSD4 TAC3 TBX3 TEKT2 TF THPO TMEM135 TMEM31 TMEM37 TMEM52B TNMD TNNC1 TRIM50 TSPAN18 TTR TULP2 VENTX VTN WFIKKN1 WNT5B
XK XKRX ZBTB16 ZNF334 ZNF385C ZNF620
